Organism: Homo sapiens
Source: Harmonizome dataset PFOCR Pathway Figure Associations 2024
Set type: pathway
Association: protein-pathway associations extracted from figures in published literature
Measurement: association by literature curation

Genes (10):
BCL6 CCR7 EOMES IL15 IL2 IL21 IL21R PDK1 PTEN SELL

Gene list: PMC2908475__F2
The intracellular signaling network regulating T-cell trafficking and differentiation (Pathway Figure Optical Character Recognition, )
Study: PMC2908475
Link: https://pfocr.wikipathways.org/figures/PMC2908475__F2.html
